microRNA set: RORC
Species: Homo sapiens
Database: miEAA, NPInter mature

microRNAs (16):
hsa-miR-452-3p hsa-miR-1289 hsa-miR-1236-3p hsa-miR-615-3p hsa-miR-642a-5p hsa-miR-3162-5p hsa-miR-7153-5p hsa-miR-330-3p hsa-miR-4429 hsa-miR-320c hsa-miR-320b hsa-miR-6504-3p hsa-miR-877-3p hsa-miR-760 hsa-miR-2114-3p hsa-miR-320d
